Set: PIP2(20:2(11Z,14Z)/18:0)
Species: Homo sapiens
Database: Harmonizome dataset HMDB Metabolites of Enzymes
Link: http://www.hmdb.ca/metabolites/HMDB10120
Set type: metabolite
Association: protein-metabolite associations by manual literature curation
Measurement: association by literature curation

Genes (80):
- CAVIN2 (caveolae associated protein 2)
- PIGA (phosphatidylinositol glycan anchor biosynthesis class A)
- ATP8A1 (ATPase phospholipid transporting 8A1)
- PTDSS2 (phosphatidylserine synthase 2)
- PLCD1 (phospholipase C delta 1)
- ATP10D (ATPase phospholipid transporting 10D (putative))
- ATP10B (ATPase phospholipid transporting 10B (putative))
- PLCB4 (phospholipase C beta 4)
- PIGF (phosphatidylinositol glycan anchor biosynthesis class F)
- PLCD3 (phospholipase C delta 3)
- PIGZ (phosphatidylinositol glycan anchor biosynthesis class Z (Gwada blood group))
- PIGU (phosphatidylinositol glycan anchor biosynthesis class U)
- PIP4P1 (phosphatidylinositol-4,5-bisphosphate 4-phosphatase 1)
- PLCXD2 (phosphatidylinositol specific phospholipase C X domain containing 2)
- PITPNM1 (phosphatidylinositol transfer protein membrane associated 1)
- PLSCR4 (phospholipid scramblase 4)
- TPTE2 (transmembrane phosphoinositide 3-phosphatase and tensin homolog 2)
- PTDSS1 (phosphatidylserine synthase 1)
- PLSCR5 (phospholipid scramblase family member 5)
- PLCB2 (phospholipase C beta 2)
- ATP10A (ATPase phospholipid transporting 10A (putative))
- PIK3CD (phosphatidylinositol-4,5-bisphosphate 3-kinase catalytic subunit delta)
- PLCD4 (phospholipase C delta 4)
- ACAP1 (ArfGAP with coiled-coil, ankyrin repeat and PH domains 1)
- PIGO (phosphatidylinositol glycan anchor biosynthesis class O)
- PLEKHA8 (pleckstrin homology domain containing A8)
- PIGY (phosphatidylinositol glycan anchor biosynthesis class Y)
- PTEN (phosphatase and tensin homolog)
- PITPNC1 (phosphatidylinositol transfer protein cytoplasmic 1)
- PIP4P2 (phosphatidylinositol-4,5-bisphosphate 4-phosphatase 2)
- PIK3C3 (phosphatidylinositol 3-kinase catalytic subunit type 3)
- INPPL1 (inositol polyphosphate phosphatase like 1)
- PLSCR2 (phospholipid scramblase 2)
- ATP11A (ATPase phospholipid transporting 11A)
- PITPNM2 (phosphatidylinositol transfer protein membrane associated 2)
- PIK3CA (phosphatidylinositol-4,5-bisphosphate 3-kinase catalytic subunit alpha)
- PREX1 (phosphatidylinositol-3,4,5-trisphosphate dependent Rac exchange factor 1)
- ATP8B4 (ATPase phospholipid transporting 8B4 (putative))
- PLCG2 (phospholipase C gamma 2)
- PLA1A (phospholipase A1 member A)
- PLCB3 (phospholipase C beta 3)
- ATP8B3 (ATPase phospholipid transporting 8B3)
- PIGC (phosphatidylinositol glycan anchor biosynthesis class C)
- PIK3CB (phosphatidylinositol-4,5-bisphosphate 3-kinase catalytic subunit beta)
- PLSCR1 (phospholipid scramblase 1)
- PIGQ (phosphatidylinositol glycan anchor biosynthesis class Q)
- ATP9A (ATPase phospholipid transporting 9A)
- PIGM (phosphatidylinositol glycan anchor biosynthesis class M)
- ASAP1 (ArfGAP with SH3 domain, ankyrin repeat and PH domain 1)
- PIGL (phosphatidylinositol glycan anchor biosynthesis class L)
- PIK3CG (phosphatidylinositol-4,5-bisphosphate 3-kinase catalytic subunit gamma)
- PLCXD1 (phosphatidylinositol specific phospholipase C X domain containing 1)
- PITPNA (phosphatidylinositol transfer protein alpha)
- PIGS (phosphatidylinositol glycan anchor biosynthesis class S)
- PLCXD3 (phosphatidylinositol specific phospholipase C X domain containing 3)
- PIGH (phosphatidylinositol glycan anchor biosynthesis class H)
- PIGW (phosphatidylinositol glycan anchor biosynthesis class W)
- PLCE1 (phospholipase C epsilon 1)
- PLCH1 (phospholipase C eta 1)
- PITPNB (phosphatidylinositol transfer protein beta)
- PLSCR3 (phospholipid scramblase 3)
- PISD (phosphatidylserine decarboxylase)
- PLTP (phospholipid transfer protein)
- PLCZ1 (phospholipase C zeta 1)
- PLCG1 (phospholipase C gamma 1)
- ATP8B1 (ATPase phospholipid transporting 8B1)
- PIGB (phosphatidylinositol glycan anchor biosynthesis class B)
- PIGV (phosphatidylinositol glycan anchor biosynthesis class V)
- ATP8B2 (ATPase phospholipid transporting 8B2)
- INPP5D (inositol polyphosphate-5-phosphatase D)
- PIGG (phosphatidylinositol glycan anchor biosynthesis class G (EMM blood group))
- ATP8A2 (ATPase phospholipid transporting 8A2)
- PIGX (phosphatidylinositol glycan anchor biosynthesis class X)
- ATP11B (ATPase phospholipid transporting 11B (putative))
- PIGN (phosphatidylinositol glycan anchor biosynthesis class N)
- PIGT (phosphatidylinositol glycan anchor biosynthesis class T)
- PLCH2 (phospholipase C eta 2)
- PITPNM3 (PITPNM family member 3)
- ATP11C (ATPase phospholipid transporting 11C (ATP11C blood group))
- PLCB1 (phospholipase C beta 1)
